ubiquitin-modified protein reader activity
Xenopus tropicalis, Gene Ontology annotations

A molecular adaptor recognizes and binds a target protein containing a ubiquitination modification and brings the target protein into contact with another protein to allow those proteins to function in a coordinated way.

Identifier: GO:0140036
Synonyms: ubiquitin-dependent protein binding
Parent terms: is a ubiquitin-like protein reader activity
Child terms with annotated genes: ubiquitin-modified histone reader activity (1)
Aspect: molecular function
Evidence codes: IBA biological aspect of ancestor; IEA electronic annotation

Genes annotated directly (2):
- ankrd13a (ankyrin repeat domain 13A): enables, IEA
- ankrd13b (ankyrin repeat domain 13B): enables, IEA; IBA

Further genes annotated to more specific terms (1):
- dnajc2 (DnaJ heat shock protein family (Hsp40) member C2)
